Organism: Rattus norvegicus
Source: Rat Genome Database, Mammalian Phenotype annotations

Genes whose perturbation gives this phenotype (1):
- Cit (citron rho-interacting serine/threonine kinase): PMID:11932363

Phenotype: decreased forebrain size
size reduction or truncation of the anterior of the three primary divisions of the developing chordate brain or the corresponding part of the adult brain (in vertebrates, includes especially the cerebral hemispheres, the thalamus, and the hypothalamus and especially in higher vertebrates is the main control center for sensory and associative information processing, visceral functions, and voluntary motor functions)
Identifier: MP:0012138
Synonyms: decreased prosencephalon size; reduced forebrain size; reduced prosencephalon size; small forebrain; small prosencephalon; truncated forebrain
Parent terms: is a decreased brain size; is a abnormal forebrain size
